response to unfolded protein (GO:0006986)
Caenorhabditis elegans, WormEnrichr library GO Biological Process 2018

Set type: genes annotated to a Gene Ontology biological process

Genes (10):
- ced-1 (Cell death abnormality protein 1)
- F11F1.1 (DUF148 domain-containing protein;SXP/RAL-2 family protein Ani s 5-like cation-binding domain-containing protein)
- hsp-6 (Heat shock protein hsp-6)
- kgb-1 (GLH-binding kinase 1)
- hsp-1 (Heat shock protein hsp-1)
- hsp-3 (Heat shock 70 kDa protein C)
- stc-1 (Heat shock 70 kDa protein 13)
- vhp-1 (Tyrosine-protein phosphatase vhp-1;protein-tyrosine-phosphatase)
- hsp-4 (Endoplasmic reticulum chaperone BiP homolog;Heat shock 70 kDa protein D)
- hsp-70 (Heat shock protein 70)
